GO term: RNA polymerase core enzyme binding
Species: Homo sapiens
Database: Gene Ontology annotations
Description: Binding to an RNA polymerase core enzyme, containing a specific subunit composition defined as the core enzyme.
Identifier: GO:0043175
Parent terms: is a RNA polymerase binding
Child terms with annotated genes: RNA polymerase II complex binding (60); RNA polymerase III core binding (1); RNA polymerase I core binding (2)
Aspect: molecular function
Evidence codes: IEA electronic annotation; IPI physical interaction

Genes annotated directly (2):
- RPAP2 (RNA polymerase II associated protein 2): enables, IEA
- SCAF8 (SR-related CTD associated factor 8): enables, IPI with POLR2A PMID:18550522

Further genes annotated to more specific terms (62):
URI1, CTDP1, TAF1, EDF1, NOP58, NCOA3, DRAP1, RTRAF, DHX9, TCF4, ERCC5, ESR1, RUVBL1, SPTY2D1, SMYD2, SCAF1, ERCC4, CDC73, AGO1, ELOF1, HNRNPU, ERBB2, CCAR2, RECQL5, PAF1,
AGO2, POLR2M, SUPT4H1, ERCC1, RPRD1A, ESRRB, MAF1, GTF2A1, GTF2B, GPN1, BRD4, RPRD2, FBL, GTF2F1, UVSSA, FOXF2, TAF7, AR, AHR, ELP2, ZNF326, WAC, ZNHIT6, LEO1, PCF11,
SCAF4, PCIF1, GTF2A2, TBP, WHR1, RPRD1B, RUVBL2, GTF2E2, TP53, CTR9, WDR43, SMYD3
